Organism: Homo sapiens
Source: Harmonizome dataset Klijn et al., Nat. Biotechnol., 2015 Cell Line Gene Expression Profiles
Set type: cell line
Association: gene-cell line associations by differential expression of gene across cell lines
Measurement: gene expression by RNA-seq

High expression (675):
DPH6 ALDH7A1 ZNF674-AS1 DOCK11 ANKRD50 LIPA UBE2E3 PRPS2 RAB27B EPHA4 SOCS6 MT1E DENND5B XPO7 AP2B1 RTTN SEMA3A PPP1R26-AS1 ASMTL TSC22D1-AS1 SEMA6B TCF7 SHOX2 SF3B3 HDLBP
DBP GINS4 UBA1 LOC100506634 AGGF1 DNTTIP2 IL13RA1 AMBRA1 DFFA THSD1 TMEM231 MRPL39 WDR25 RGS5 TANGO6 NPHP3-ACAD11 DDX47 EIF3M TK2 CCDC71L PODNL1 LOC100132240 HYCC2 FAM86JP KRABD4
LINC01011 LINC01560 VPS26A RASSF8 SLK ANK1 DPYD PRSS54 PRPF8 PDHX ACAD11 DNAH7 TAF1 RAD50 GEMIN5 ATF7IP FBXO11 ARHGAP5-AS1 F2R MRPS9 ODF2 PIGX HFE EID2B PDHA1
IGF2BP3 KNDC1 CRAT GTPBP6 PTCD3 GBE1 RAP2B PLPPR3 PHAX ZDHHC14 SF3B6 LIX1L KTN1-AS1 RSRC1 HTR7P1 MTREX MT1X SLC39A10 ADI1 ERRFI1 MOK DHX29 VCL NR2F1 R3HDM1
SERPINB9 ATP23 HEATR3 ZP3 NCAPD2 ELOVL5 CDK16 FEZ2 SLC25A41 ASMTL-AS1 TYW1 NQO2 PTPRF BCORL1 ZNF514 KCNJ14 AP2A2 CHD5 GART MMRN2 HSPA4 XRCC4 YARS2 NMT2 WDR35
GSPT2 LOC283887 TNFRSF6B PUM1 BMERB1 PLK2 PAK2 USP10 CNOT1 NAE1 ADGRG6 PIK3R4 ZNF674 PODXL DBIL5P TFAP2A PRNP ZDHHC1 RBM27 PLD2 INTS13 MYO18A AIFM1 LOC100130856 NUP205
TUBGCP2 CFAP263 CFDP1 GRIP2 LRRC37A6P SERPINB6 HMMR APIP GMPS SPRY2 ISY1-RAB43 WNK1 ANXA1 LOC100294033 HSD17B7 SFR1 PHKA2-AS1 ISY1 KLHL27 TIPE1 TNFSF4 NRBP1 IL27RA USP27X HCN2
SGK1 KCNQ4 TULP3 ANKHD1 RTEL1-TNFRSF6B ULK2 FAAHP1 PPWD1 FERRY3 SNORD67 MRPL30 PGBD3 IGFBP6 CCDC73 CCNB1 SUPV3L1 SNORA23 NDUFAF2 IFT122 YWHAQ NFAT5 TMEM220 CETN3 TIGD1 L2HGDH
FOXD2-AS1 THADA TRERF1 LINC01588 NGEF MLF2 TLCD2 ELK1 ZNF217 KIF27 THAP4 PIGZ EEF1AKMT1 DLG1-AS1 C6orf120 FBXL20 NDUFA10 ANKHD1-EIF4EBP3 ERCC6L MAP3K15 RASL11A CCT4 BEGAIN NPHP3 OTUD5
CCDC74A CRLF1 GAPVD1 LOC100630918 ZMYM1 WARS1 IPO11 HIBCH YWHAG CYB5B DHRS11 ERMP1 NSD1 RPGRIP1L MRPS10 SRGAP1 HSDL2 PPP2R5D GTF2H5 MBTPS2 MCCC2 DLG1 AZIN2 DHTKD1 CAPRIN2
HOXB9 MYH16 ADAM11 DNAJC2 CDK12 CARM1 PHB2 DNM1L DHX57 ST6GALNAC6 UBXN7 NOM1 KLHL10 FARSB NUDT19 KTN1 GTF3C3 GCFC2 AHCTF1 TP53 SNHG3 STX8 ERCC1 METTL8 ZNF488
CPT2 GID4 LRCH3 NOS1AP YY2 SMC4 IFT56 ACAT1 MIR3940 DDX19B PTCD2 CDC25C KIF20A TAF9 TNFRSF1A FNDC5 SPRY4 MT2A DHRS4 STMN3 SCLY AS3MT IMMT GPKOW PRKDC
LOC728024 PIANP ZNF182 DPH3P1 CASTOR1 KHSRP TUBB4A DHRS4L2 CACHD1 AP3B1 POFUT3 PITRM1-AS1 PALM KDM4A-AS1 ACBD7 CRISPLD2 PSMD5 CD14 RAVER2 PIERCE1 NUP188 FMC1 TMEM59L SLC38A2 MIR1178
TXNRD3 COL5A2 DCAF6 HDAC8 TMEM242 ERCC6 GIGYF2 FARS2 ACADSB CCDC77 TBCD NLGN2 PMS2 HIVEP3 CASP8 PARD6G-AS1 HPRT1 BLTP3A AFG1L HDAC3 PHKA2 RPLP0 DBT OPA1 MIR555
NDUFAF7 GTF3C1 EID3 ZNF629 SERPINF1 DYNC2I1 ALDH8A1 CEP70 CTPS2 PTOV1-AS1 BRD8 SLC25A23 CDC25B HBS1L SSB LTN1 LRPPRC ZNF41 PMPCA USP39 SMARCA1 TOP1 IARS2 CAMLG CFAP126
ARHGAP12 OLA1 IFT38 CNNM2 S100A5 MTOR TRIP12 CLBA1 TUBB1 FAIM ZNF280C EHBP1 DDX46 TERF2 DIRAS1 DST SDCCAG8 GLO1 OGDH MALSU1 ACACA EIF2S3 KDM3B CHEK2 APOBEC3F
ZNF786 NEMF DOC2A ARHGAP5 CEP19 COMMD1 BMS1 APOO GCLM FBXL4 FANCB PSD3 NUDT12 SAP130 MIR497HG UBR2 JADE3 PARG GPAT3 LOC100507634 KIF20B GPR3 CSNK2A2 C1orf226 FAM199X
MRAP USP12 EIF5B RUVBL1 OGA SPAG9 GPR162 NMNAT1 FRA10AC1 RIOK2 BCAT2 IFT74 PRORSD1P LOC100288798 INTS9 RSPO1 LOC100506083 KLHL15 PPP2R3B PDPR SPRY1 CEP164 RPL17 PRKACA TAF9B
NOC3L CCT7 IPO7 SPTSSA BORCS7-ASMT YES1 ADARB1 GNPDA1 UHRF2 MCCD1 REEP2 H2AC20 PHLDB2 MMP11 FAF2 SNORD58B PLBD1 HSPA9 LAS1L IFNGR2 SLC38A6 AEBP2 TIMP1 BTRC LOC100132215
LRRC74BNL GTF3C4 INTS2 NIPSNAP2 HSD3B7 HMCES LOC100506499 SPG7 ZNF594 LIG3 GNAL C1QBP WASHC2C SCARNA10 DCAKD CKAP5 PITRM1 PRDM12 AANAT APOBEC3C CDKL3 XPO1 ETF1 ACOT9 CEP57L1
SNORA65 CCNG1 KLF2 IFITM1 PKD1L1 TMSB4X MAP2K2 TARBP1 PKDREJ CHCHD3 SLC27A1 FUT2BP WRAP53 H2BC13 VPS35 ACE LIAT1 UBQLN4 NPM1 BACC1 NKAP H6PD NEIL2 ICAM5 RUFY1
IFITM2 FXR1 SNORD118 PBDC1 WDR31 LOC90784 KIRREL2 TAF12 WDR70 TMEM209 RBM43 PTPN12 TANC2 ANAPC1 SATL1 PGAP1 SHBG ACAD10 SBNO1 UBE2L3 FBH1 GTF2H3 XPO5 MT-TT DDR2
USP11 PRPF40A CDK7 MT-TF ETFRF1 OMA1 HCG27 EGR1 SNORD83B ECI2 URB1 ERC1 TUBB2A NOL8 ACVR2B-AS1 UAP1 ATP8B3 INTS10 PAX6 SRR CDCA7 TIGD3 TEAD4 GET1 MCTS2
CBX7 BRWD3 EPOP HSP90AB3P IFIT1 LAMB2P1 THNSL1 BBS5 GNAT2 MITD1 NCOR1 DNAJC13 ATRX ACTR3B DLK2 RDM1 AK4 CDCA2 RASL10B PRX THRAP3 ABHD10 FMNL2 SDHAF4 LRRC8D
DDX39B HEATR1 MT-TS2 ZMYM3 DLGAP5 PPP1R26 SHC1 BCL10 NUCLEOLIN CDC23 KDM4A FN3K RUVBL2 NDUFA1 PLEKHA4 NDUFB11 MEGF11 RANBP10 SNORC NPHP1 PRICKLE3 NEK2 APC2 LOC100129534 C1GALT1C1
TRIP10 THOC2 HAUS1 SNORD75 CDCA3 TRRAP CHRM4 ATP6V1G2-DDX39B ZMYND8 PRG4 KDM5A DCP1B CNIH3 PPP2R2A NPIPB11 YBX3P1 ZNF442 ACAD9 GPRASP3 EEF1AKMT2 ARL2BP CWF19L1 POLDIP2 CD44 NUTF2
ADIRF-AS1 CBX3P2 NSMF STAT3 TMCO6 APOOL BFSP1 UTP15 ULBP1 DNAJB1 RBBP7 TXLNG GRIN2C STX1B DIS3L2 GLUD1 ARMC2 NAA35 TAF5 DHRS4L1 IPO8 ME2 MRPS27 RACK1 CHAF1B

Low expression (613):
ARID1B, STARD4-AS1, COMMD3-BMI1, BMI1, MFSD1, NMRK1, BOLA1, MBD2, DERL1, KCNAB1, LOC100506325, GMPPB, FSIP1, LRRCC1, CLN8, KDM6A, TMEM102, USP53, TEN1, C21orf91, RAB3IP, ATP2B1, ASAH1, SNORA3B, COMMD3,
MPIG6B, COXFA4L2, XKR8, LIMK2, ARID5B, WDR90, GCA, MLLT3, HERC3, SPCS2, ACTL10, TJP2, OSTF1, CFAP20DC, TMEM65, SESTD1, LOC644961, TSPAN5, COBLL1, RNF144B, MCRS1, PAG1, RAG1, CBLB, SSNA1,
KAT5, ADD3-AS1, ZDHHC13, ATG101, FAM86DP, MEIS1, MKRN2OS, METTL25, ARAP2, SERTAD2, LOC400590, ATP2B1-AS1, AGBL2, SMAD7, LMO4, PPP3CA-DT, TTC23L, FOCAD, ATXN1, PIK3R1, GRAMD2A, OVGP1, LRRC1, SNORD50A, KLC4,
CC2D2B, CFL1P1, MACROD2, SC5D, SCML1, ARHGEF10, PPP3CA, BBX, TBC1D8B, RAPSN, BTBD6, FRK, UBA6-DT, OPN3, NR4A2, OXR1, SCG5, SNORD18A, C3orf49, ABRACL, LOC100506870, MBNL3, LOC100507258, SLCO3A1, AMDHD1,
ADCY4, LINC00957, SPPL2A, SVIP, SLC2A8, SDCBP2, OTUD6B-AS1, MIR3610, TUBA8, SLC2A9, NETO2, RPS19BP1, DNM3, EEIG2, MIR548AA1, ZNF641, PCGF5, RINL, DYNLT3, PIGO, PDE4DIP, C15orf62, RLIG1, C1QTNF3, AGBL3,
CA13, BLOC1S1-RDH5, KIF26B, CSF1R, RGL1, SH3RF1, ZNF695, NUBP1, TLNRD1, SMPDL3A, ALCAM, TMC3, PRPH, DNAJC14, TRIM9, SYNE1, LOC100294145, PTPN13, STEAP1, TSPAN13, PPM1K, SMUG1, ZNF670-ZNF695, PDZK1, IL15,
HCST, KLF12, ANKH, TGFBR2, PREX1, TLE4, TMC8, ZDBF2, CATSPERZ, RNF19A, RHOBTB1, CLIC2, KLHL2, PLD1, TMEM117, ADD3, FAM87B, GFER, CTSW, PRMT2IP, ITGA1, NREP, RDH5, DAAM1, MAST4,
MIR1291, ITGA7, WASH2P, IRAK4, CPNE1, LEMD3, CHIC2, SLC10A7, ZFAT, SPAG1, EIF4E3, PLEKHG4, CFAP45, VOPP1, DNAJB2, MAP2K1, BLOC1S1, KMO, FAM91A1, GLRX, TPM3P9, LOC100506990, FRMD3, YOD1, LOC100132287,
SOX4, TUBA4A, LITATS1, SNORA25, DIPK2A, SLC19A2, STYK1, COX17, NBN, MSL3B, EFCAB13, FAM241A, TARBP2, DDA1, ARPP19, IGSF9, TBX6, TEX9, GCNT7, CAMK2D, OGFOD3, TES, DGCR8, ZBTB20, DUBR,
TGM1, RNY5, SIPA1L1, PDE6G, KANK1, ATXN7L3B, EMC10, FRMD5, ZNF600, DCTN2, SNAPC5, EOLA1-DT, ARHGAP42, ARRDC4, GPX2, SELENOS, MTMR10, TMEM182, BTG1, C1orf53, ZNF664-FAM101A, ZNF664, ZNF320, NNT-AS1, RPL23AP82, SMG5,
CARMIL1, SKIL, RPS26, POLR3E, JARID2, NR4A1, TESK2, STK39, TEN1-CDK3, ELAPOR1, UBE2T, CPEB2, RALGPS2, PHOX2A, DNAJC3, DCK, MID1IP1, STXBP2, MESD, GGH, TTC39C, ST3GAL1, EMILIN1, MIR7-1, ZNF704,
LRIG3, VWA1, LOC100506922, SH3BGRL2, MNS1, B4GALT1, ITPKB, PANX1, SP2, TNKS2-DT, TESK1, PLCXD2, GBA2, ARPC5, IRF7, BCL2L15, ARL9, TBXAS1, GARIN5A, TCEA3, PTDSS1, PLEKHA3, DYNLT4, TDRD7, CCDC152,
LARGE2, LOC100506486, KLHL9, TVP23A, ZFAND5, METTL1, FIZ1, YBX2, FIBP, ZFAND2B, SEL1L, TMEM45A, MIR548D1, LOC654841, SH3BGRL, SORL1, MID1, IER5, NXPE3, VPS28, FHDC1, PTPRN, PARP8, GALNT7, CARHSP1,
GLIDR, NUDT4B, PALM2AKAP2, TMEM222, LMO7, SLC2A13, DOCK4, STX3, GTF2A2, SPSB3, MYLK-AS1, ERVK13-1, CRYBG1, GCGR, FUT4, BMAL2, CIAO3, SYTL4, EGLN3, LOC729737, NIPAL3, TRAM1, MOCOS, KIRREL3, ABHD17C,
MLH1, POU5F1, LOC344967, GORASP2, PIP4P1, GCNT1, MIDN, ELL2, ZNF813, GAB2, FBXO32, TCN2, PCNX2, SLC2A1-DT, MIR9-3HG, PSMA3-AS1, GRHL3, LOC100506458, MLST8, CHIC1, MARCKS, ORMDL2, NTN4, PTPRK, FICD,
RPS15AP10, SNTB1, BRICD5, MPL, SFXN3, GLT8D2, GNAQ, RHOBTB3, CREB3, MAGI3, EXOG, CFAP61, TBC1D4, GLYCTK, BNIP3, TRIB1, LIPH, ZDHHC2, PGP, NNT, ATP6V0C, USP43, ARID1A, MRPS28, LDHB,
ARHGAP24, RND3, POLR2K, ACTA1, SLC25A27, CHCHD5, MYO5C, OSBPL7, NOL12, KBTBD8, PTGS1, ITGA2, BMP4, C1GALT1, SPCS3, DPYSL3, NPIPB5, PRKACB, ABCA12, FGF11, PLEKHF2, ELOVL6, CDR2, TNFRSF21, ANKRD10,
SGMS1, STON2, LMCD1, TNFRSF14, MMD, TGFA, SELENOP, FANCF, SPRING1, CDK14, CEP135, ZFAND2A, PPCDC, THBS1, ANP32A-IT1, WDR24, RECK, CD101, ZFAND6, ZNHIT2, GALNT3, DUSP4, PCDH12, GLUL, MIR4442,
TEX14, TNIK, RENBP, PPP1R13L, JMJD7, ZNF827, MTSS1, ANKS3, C20orf144, PLEKHA5, SESN3, SERPINI1, MGLL, IGFBP3, SMARCA2, CACNA1I, LRTM3, CIDECP1, RNF114, CCNP, PICK1, GSDMD, MIR1914, GTPBP8, MANF,
MRPS34, UBXN11, CD55, GALM, ANO7, STAT4, CFAP210, GGN, LOC100128979, RAB5IF, LEPROT, MRPL27, INO80B, RAG2, TMEM191A, REX1BD, TSGA10, TRIP4, PALLD, C1D, PCIF1, DYRK2, SLC9B1, CDKN1A, PELI1,
ARAP1, VANGL2, ZNF414, ATP10D, GPR137C, TSPAN10, TOP6BL, PLEK2, STIM2, REPS2, RPUSD1, AZIN1, LOC100507306, DCUN1D3, CDC42SE1, CNN3, NPIPB4, EPS8L1, MFAP2, MAN1A1, VPS13C, PDLIM1, SAMD15, INTS6L, CISD2,
VPS13A, STC2, UBL3, TSPAN12, NLRC4, PGCKA1, MPV17L2, ZNF592, HMGN5, KIAA0040, SLC12A8, MTG2, GLCE, RABGGTA, NAPRT, MAGIX, GRIP1, PPP1R2B, TINF2, VIPR1, COL16A1, EIF2B2, AOX2P, STUB1, TBC1D9,
UTP23, HCFC2, WFDC21P, TSPAN31, NIPAL1, TEDC2, HAPLN3, CHMP5, RAB21, TMEM87A, SEC24D, RYR1, TMEM218, C1orf21, MSRB1, NXT2, MAPKAPK3, VPS18, FKBP11, FAM171B, PTPRB, ANTKMT, MACO1, LOC100129104, LYPLA2,
TMEM9B, FGF7P3, PROM2, PGM2L1, KRT10, CDKN2AIP, IL1RAP, TMC5, MIR93, GNB4, LENG1, PLEKHA8P1, OGFOD2, RASSF1, FHAD1, CD47, COMMD8, SUSD6, TPM1, HECTD2, DDX17, ZNF706, N4BP2, PDXDC1, KLF5,
ZNF785, IQUB, EPAS1, CFAP418, CD24, TRPT1, ADPGK, CPM, CD63, ATG7, NHLH1, AGA

Gene set: MIA PACA-2
A immortal human cell line cell that has the characteristics: Human cell line derived from pancreatic cancer. TKG0227(Deposited from Tohoku Univ.) (Cell Line Ontology, CLO_0050101)
